GO term: protein serine/threonine kinase activity (part 2 of 2)
Species: Homo sapiens
Database: Gene Ontology annotations
Description: Catalysis of the reactions: ATP + protein serine = ADP + protein serine phosphate, and ATP + protein threonine = ADP + protein threonine phosphate.
Identifier: GO:0004674
Parent terms: is a protein kinase activity
Child terms with annotated genes: transmembrane receptor protein serine/threonine kinase activity (19); 3-phosphoinositide-dependent protein kinase activity (1); DNA-dependent protein kinase activity (3); AMP-activated protein kinase activity (6); calcium/calmodulin-dependent protein kinase activity (27); myosin light chain kinase activity (4); cyclic nucleotide-dependent protein kinase activity (8); cyclin-dependent protein serine/threonine kinase activity (30); eukaryotic translation initiation factor 2alpha kinase activity (4); diacylglycerol-dependent serine/threonine kinase activity (16); G protein-coupled receptor kinase activity (7); MAP kinase activity (15); MAP kinase kinase kinase activity (26); ribosomal protein S6 kinase activity (6); pyruvate dehydrogenase (acetyl-transferring) kinase activity (5); MAP kinase kinase kinase kinase activity (6); RNA polymerase II CTD heptapeptide repeat kinase activity (12); IkappaB kinase activity (3); calcium-dependent protein serine/threonine kinase activity (12); Fas-activated serine/threonine kinase activity (1); GTP-dependent protein kinase activity (1); histone H3S10 kinase activity (3); histone H3T11 kinase activity (3); histone H3T6 kinase activity (2); histone H2AXS139 kinase activity (3); histone H3S28 kinase activity (2); histone H2AS1 kinase activity (1); [hydroxymethylglutaryl-CoA reductase (NADPH)] kinase activity (2); [3-methyl-2-oxobutanoate dehydrogenase (acetyl-transferring)] kinase activity (1); tau-protein kinase activity (22); histone H3T3 kinase activity (2); Rho-dependent protein serine/threonine kinase activity (2); histone H1-4S187 kinase activity (1); histone H1-4S27 kinase activity (1); histone H1-4S35 kinase activity (1); histone H2BS36 kinase activity (2); histone H3T45 kinase activity (1); histone H2AT120 kinase activity (1)
Aspect: molecular function
Evidence codes: EXP inferred from experiment; IBA biological aspect of ancestor; IDA direct assay; IEA electronic annotation; IGI genetic interaction; IMP mutant phenotype; ISS sequence or structural similarity; NAS non-traceable author statement; TAS traceable author statement

Genes annotated directly, continued:
- RPS6KA5: enables, IDA PMID:9687510; IDA PMID:9873047; TAS; IEA; 1 more
- TGFBR1: enables, IDA PMID:12065756; IDA PMID:18625725
- PIM3: enables, IDA (has input CDKN1B) PMID:18593906; IEA; IBA
- ACVR1 (activin A receptor type 1): enables, IDA PMID:12065756
- MAPK1: enables, IDA (has input RCSD1) PMID:15850461; IDA PMID:18794356; IDA (has input MAPT) PMID:26996940; IDA (has input GLI1; part of positive regulation of smoothened signaling pathway) PMID:35831023; 4 more
- TTBK1: enables, IDA (has input MAPT) PMID:16923168; IMP (has input MAPT) PMID:19118186; IEA; IBA
- CDK2: enables, IDA (has input UBE2A) PMID:11953320; IGI with UniProtKB:P51943 (has input MAPT) PMID:26996940; IEA
- ROCK2: enables, IDA PMID:10579722; IDA PMID:15699075; IDA PMID:16574662; IDA PMID:19131646; 5 more
- NEK11: enables, IDA PMID:15161910; IDA PMID:19734889; TAS; IEA; 1 more
- DAPK2: enables, TAS PMID:16756490; IEA; IBA
- NLK: enables, IDA (has input RPTOR; part of negative regulation of TORC1 signaling; part of cellular response to osmotic stress) PMID:26588989; TAS; IBA; IEA
- PKN2: enables, IDA PMID:20188095; IEA; IBA
- PRKCZ: enables, IDA PMID:15069075; TAS; IEA; IBA
- PIM2: enables, IDA (has input CDKN1B) PMID:18593906; IEA; IBA
- MAP3K20: enables, IDA (has input MAP3K20; directly positively regulates protein serine/threonine kinase activity; directly positively regulates JUN kinase kinase kinase activity; directly positively regulates MAP kinase kinase kinase activity) PMID:32289254; IDA PMID:32610081; IDA (has input NLRP1) PMID:35857590; IDA (part of stress-activated protein kinase signaling cascade; part of cellular response to UV-B; has input NLRP1) PMID:35857590; 2 more
- CDK11B: enables, IDA PMID:12501247; IEA; IBA
- ACVR2A (activin A receptor type 2A): enables, EXP PMID:8622651; EXP PMID:8721982
- MAP4K3: enables, IDA PMID:9275185; IEA
- TTK: enables, IDA (has input CDCA8) PMID:18243099; IDA (has input TTK) PMID:28441529; IDA (has input KNTC1) PMID:28441529; IDA (has input SKA3) PMID:28441529; 3 more
- NEK6: enables, IDA PMID:11516946; IDA PMID:14563848; IDA PMID:19001501; IDA PMID:20873783; 3 more
- TBK1: enables, IDA (part of positive regulation of type I interferon production; has input IRF3; directly positively regulates DNA-binding transcription activator activity) PMID:14703513; IDA (part of positive regulation of type I interferon production; occurs in cytoplasm; has input IRF3; directly positively regulates DNA-binding transcription factor activity) PMID:14703513; IDA (part of positive regulation of type I interferon production; occurs in cytoplasm; has input IRF3) PMID:14703513; IDA (has input IRF3) PMID:14703513; 28 more
- CLK2: enables, IDA PMID:10480872; TAS PMID:7990150; IBA
- CSNK1E: enables, IDA PMID:15917222; IDA (has input LRRK2) PMID:25500533; TAS PMID:7797465; TAS; 2 more
- HIPK3: enables, IDA PMID:10919273; IEA; IBA; ISS PMID:11034606
- TRPM6: enables, IDA PMID:18365021; IEA
- MAP4K5: enables, IDA PMID:9038372; IEA
- ATM: enables, IDA (part of DNA damage response; has input MDM2) PMID:10611322; IDA (directly positively regulates palmitoyltransferase activity) PMID:10611322; IDA (has input NBN) PMID:10766245; IDA (part of DNA double-strand break processing; has input NBN) PMID:10802669; 21 more
- ARAF: enables, IDA PMID:19667065; IEA
- WNK4: enables, IDA (has input OXSR1; has input STK39) PMID:16832045; IDA (has input OXSR1; has input STK39; directly positively regulates protein serine/threonine kinase activity) PMID:16832045; IEA; ISS
- AURKA: enables, EXP PMID:13678582; EXP PMID:18566290; EXP PMID:21807936; IMP PMID:28218735; 2 more
- ATR: enables, IDA (part of double-strand break repair; has input CHEK1) PMID:11390642; IDA (has input ATR) PMID:21705319; IDA (has input CHEK1) PMID:21777809; IDA (has input ATR) PMID:21777809; 12 more
- IRAK3: enables, IDA PMID:10383454; IEA
- PLK3: enables, IDA PMID:11447225; IDA PMID:14968113; IDA PMID:16481012; IDA PMID:19103756; 8 more
- FAM20C: enables, IDA (has input BMP1; has input UniProtKB:P02810; has input SPP1; has input DMP1; has input MEPE) PMID:22582013; IDA PMID:23754375; IDA PMID:25789606; IDA PMID:26091039; 4 more
- DYRK2 (dual specificity tyrosine phosphorylation regulated kinase 2): enables, IDA PMID:11311121; IDA (has input GLI2; part of positive regulation of smoothened signaling pathway) PMID:38968120; IDA (has input GLI3; part of positive regulation of smoothened signaling pathway) PMID:38968120; TAS; 1 more
- PIM1: enables, IDA (has input RPS19) PMID:16266891; IDA (has input ABCG2) PMID:18056989; IDA (has input PIM1) PMID:1825810; IDA (has input FOXO3) PMID:18593906; 8 more
- TAF1L (TATA-box binding protein associated factor 1 like): enables, ISS PMID:12217962
- MTOR: contributes to, IDA (part of TORC2 signaling) PMID:35926713 | enables, IDA (part of TORC1 signaling; has input RPS6KB2; directly positively regulates protein serine/threonine kinase activity) PMID:12087098; IDA (part of TORC1 signaling; directly negatively regulates protein serine/threonine kinase activity) PMID:12087098; IDA (part of TORC1 signaling) PMID:12087098; IDA (part of TORC1 signaling; directly positively regulates protein serine/threonine kinase activity) PMID:12087098; 46 more
- PKN1: enables, EXP PMID:18066052; IDA PMID:20188095; TAS; IEA; 1 more
- DYRK1A: enables, IGI with UniProtKB:Q61214 (has input MAPT; occurs in hippocampal pyramidal neuron; has input MAPT; occurs in frontal cortex; has input MAPT) PMID:17906291; NAS (has input MAPT) PMID:28386764; TAS PMID:8769099; TAS; 3 more
- HUNK: enables, TAS PMID:10662544; IEA; IBA
- LATS1: enables, IDA PMID:10518011; IDA (has input TAFAZZIN) PMID:20412773; IDA (part of hippo signaling; occurs in cytoplasm; has input YAP1; has input WWTR1) PMID:35429439; IDA (part of hippo signaling; occurs in cytoplasm; has input YAP1; has input WWTR1; directly negatively regulates transcription coregulator activity) PMID:35429439; 4 more
- SGK2: enables, IDA PMID:10548550; IEA; IBA
- NUAK2: enables, IDA PMID:14976552; IDA PMID:19927127; IMP PMID:32845958; IEA; 1 more
- ALPK1: enables, EXP PMID:30111836; IDA PMID:30111836; IEA; IBA
- MAPK8: enables, IDA PMID:14967141; IDA (has input RCSD1) PMID:15850461; IDA PMID:20027304; IDA (has input SIRT1) PMID:20027304; 6 more
- SNRK: enables, IDA PMID:12234663; IEA; IBA
- CSNK2A1: enables, IMP PMID:11035045; IDA PMID:12700239; IDA PMID:15723517; IDA PMID:16193064; 22 more
- PRKAA2: enables, IDA (has input RPTOR; part of negative regulation of TORC1 signaling; part of cellular response to starvation) PMID:18439900; IDA PMID:28552616; IDA (part of negative regulation of hepatocyte apoptotic process; has input CASP6; directly negatively regulates cysteine-type endopeptidase activity) PMID:32029622; IDA (has input CHKA) PMID:34077757; 6 more
- RIPK1: enables, IDA (has input RIPK1) PMID:23473668; IMP PMID:30988283; IMP (has input RIPK1) PMID:31827280; IDA PMID:8612133; 2 more
- MAPK9: enables, IDA (has input ALKBH5) PMID:34048572
- RPTOR: contributes to, IDA PMID:18372248
- MKNK1: enables, IDA PMID:17130135; IDA PMID:9155018; TAS; IEA
- LRRK2: enables, IDA PMID:17200152; IDA PMID:19576176; IDA PMID:21048939; IDA (has input PRDX3) PMID:21850687; 7 more
- ABL1 (ABL proto-oncogene 1, non-receptor tyrosine kinase): enables, IMP (has input CTTN) PMID:24700464
- BUB1B: enables, IDA PMID:11702782; IEA
- SRPK1 (SRSF protein kinase 1): enables, IDA PMID:11509566; IDA PMID:9237760; IEA; IBA
- CSNK2A2: enables, IDA (has input RAD9A) PMID:20545769; IDA (has input MDC1) PMID:21482717; IDA (has input RAD51; part of double-strand break repair) PMID:22325354; IGI with CSNK2B, CSNK2A1 (has input DNAJB2; has input DNAJB2; has input DNAJB2; part of negative regulation of proteasomal ubiquitin-dependent protein catabolic process) PMID:28031292; 4 more
- RAF1 (Raf-1 proto-oncogene, serine/threonine kinase): enables, IDA PMID:19667065; IDA (part of MAPK cascade; part of interleukin-8-mediated signaling pathway) PMID:8576262; IEA
- NEK2: enables, TAS PMID:16280549; TAS PMID:9430639; TAS; IEA; 1 more
- GSK3A: enables, IDA PMID:11035810; IDA (has input RICTOR) PMID:25897075; NAS (has input MAPT) PMID:28386764; IDA (part of regulation of cholesterol transport; occurs in cytosol; has input STARD3; directly positively regulates cholesterol transfer activity) PMID:41741634; 4 more
- LIMK1: enables, IDA PMID:22328514; TAS PMID:8537403; TAS; IEA; 1 more
- RIOK3: enables, IDA PMID:25865883; IMP (part of ribosome-associated ubiquitin-dependent protein catabolic process; part of nonfunctional rRNA decay) PMID:39947182; IMP (part of ribosome-associated ubiquitin-dependent protein catabolic process; part of nonfunctional rRNA decay) PMID:39947183; IMP (part of ribosome-associated ubiquitin-dependent protein catabolic process; part of nonfunctional rRNA decay) PMID:40022732; 2 more
- CAMK2A: enables, IDA (has input BCL10) PMID:17052756; IDA (has input CAMK2A) PMID:28130356; IDA (has input PSAT1; part of cellular response to type II interferon; part of negative regulation of ferroptosis) PMID:40281343; ISS; 2 more
- ULK1: enables, IDA PMID:18936157; IDA (has input AMBRA1) PMID:20921139; IDA (has input FLCN) PMID:25126726; IDA PMID:25126726; 11 more
- SIK2: enables, IDA PMID:14976552; IDA PMID:18348280; IDA (has input EP300; directly negatively regulates protein binding) PMID:26983400; IEA; 1 more
- STK10: enables, TAS PMID:12639966; IDA PMID:18239682; IDA PMID:19255442; TAS PMID:9278426; 2 more
- MAP3K9: enables, IDA PMID:15610029
- MASTL: enables, IDA PMID:20538976; TAS; IEA; IBA
- ULK2: enables, IDA PMID:18936157; IEA; IBA
- MAP3K12: enables, ISS (has input MAP2K4; occurs in neuron; part of JNK cascade); ISS; IBA; IEA; 1 more
- STK25: enables, IDA (has input PRKAR1A; part of negative regulation of cAMP/PKA signal transduction) PMID:35977512; IEA; IBA
- CAMK1: enables, IDA (has input MARK2) PMID:17442826
- OXSR1: enables, TAS PMID:10083736; IDA PMID:14707132; IMP (has input SLC12A2; part of cellular hyperosmotic response; part of signal transduction) PMID:16669787; IDA (has input SLC12A3; part of renal sodium ion absorption) PMID:18270262; 5 more
- MAPK13: enables, IDA PMID:12244047; IDA (has input RCSD1) PMID:15850461; IMP PMID:9374491; IBA
- MAPK6: enables, TAS PMID:2032290; TAS; IBA; IEA
- MAP4K4 (mitogen-activated protein kinase kinase kinase kinase 4): enables, IDA PMID:9890973; IEA; IBA
- MLST8: contributes to, IDA PMID:18372248; IDA (part of TORC2 signaling) PMID:35926713
- PHKG2: enables, TAS PMID:10487978
- CDK11A: enables, IDA PMID:12501247; IEA; IBA
- WNK2: enables, IEA; ISS; IBA
- CDK15: enables, IDA PMID:24866247
- BMPR1A: enables, IDA PMID:12065756
- RPS6KA1: enables, IDA PMID:10679322; IDA PMID:22357623; TAS PMID:8141249; TAS; 1 more
- ACVR1B: enables, EXP PMID:11389842; IDA PMID:12065756; IDA PMID:18039968; TAS; 1 more
- PSKH1: enables, IMP PMID:39132680; IEA; IBA
- WNK3: enables, IDA PMID:17975670; IEA; ISS; IBA
- STK3: enables, EXP PMID:11278283; EXP PMID:15109305; EXP PMID:15688006; EXP PMID:16930133; 9 more
- TRIO: enables, TAS PMID:8643598; IEA
- TESK1: enables, TAS PMID:8537404; IBA; IEA
- AURKB: enables, IDA (has input NDC80) PMID:18455984; EXP PMID:21397845; IDA (has input SKA3; part of mitotic sister chromatid biorientation) PMID:22371557; IDA (has input SKA1; part of mitotic sister chromatid biorientation) PMID:22371557; 8 more
- PAK4: enables, IMP (occurs in blood vessel endothelial cell; has input BAD) PMID:21788589; IDA PMID:26607847; IEA; IBA
- MAPK14: enables, EXP PMID:11532965; IDA (has input NLRP1; causally upstream of NLRP1 inflammasome complex assembly; part of cellular response to UV-B) PMID:35857590; IMP PMID:7535770; TAS; 1 more
- NEK3 (NIMA related kinase 3): enables, NAS PMID:7522034; IEA
- AKT2: enables, IDA PMID:10983986; TAS PMID:1409633; IDA PMID:16540465; TAS PMID:21432781; 4 more
- RIPK3: enables, TAS PMID:10339433; IDA PMID:19524513; IMP (has input MLKL; part of positive regulation of necroptotic process; has input PGAM5; part of positive regulation of necroptotic process) PMID:22265414; TAS; 2 more
- TOP1 (DNA topoisomerase I): enables, IMP PMID:9611241
- AAK1: enables, TAS; IEA; ISS; IBA
- MAPKAPK3: enables, IDA (has input RCSD1) PMID:15850461; EXP PMID:7799959; IDA PMID:8774846; IEA
- PLK1: enables, IDA PMID:12524548; IDA PMID:12939256; IDA (has input FBXO5; part of positive regulation of mitotic metaphase/anaphase transition) PMID:15148369; IDA (has input CLSPN; part of positive regulation of ubiquitin-dependent protein catabolic process) PMID:16885022; 22 more
- NEK7: enables, IDA PMID:19941817; IDA PMID:26522158; IBA
- NUAK1: enables, IDA PMID:14976552; IDA PMID:19927127; IDA (has input PPP1R12A) PMID:20354225; IDA PMID:21317932; 3 more
- MAPK4: enables, TAS; IBA
- NIM1K: enables, IDA PMID:15733851; IEA; IBA
- ACVR2B: enables, EXP PMID:8622651; IMP PMID:8622651; EXP PMID:8721982; IEA
- CAMK2D: enables, IDA (has input SCN5A) PMID:22514276
- ROCK1: enables, IDA PMID:10652353; IDA PMID:11018042; IDA PMID:18694941; IDA PMID:19036714; 5 more
- PRP4K: enables, IDA (has input ELK1) PMID:10799319; IDA PMID:20118938; IDA (part of positive regulation of hippo signaling; part of positive regulation of protein export from nucleus; occurs in nucleus; has input YAP1; has input WWTR1) PMID:29695716; IEA; 1 more
- MAPK7: enables, IBA; IEA
- CDC42BPG: enables, IDA PMID:15194684; NAS PMID:9341881; IEA; IBA
- MAP3K2: enables, TAS PMID:8621389; IBA

Genes annotated directly: enables, IEA (49):
GRK1, PIK3CA, NEK5, LMTK3, PIK3CB, KSR1, DIPK1C, AURKC, PKM, TNK2, EIF2AK1, SBK2, DCAF1, ALPK3, TNNI3K, SPEG, STK35, LMTK1, RPS6KA6, ANKK1, NEK1, MAP3K19, STK31, STK40, CIITA,
GRK6, RSKR, BMPR2, PRKG1, PRKX, PDIK1L, HASPIN, OBSCN, PRKG2, GRK7, NRK, EEF2K, RIOK2, GRK2, NME7, PHKG1, PIK3CG, GRK3, RIPK4, MYLK4, A0AB56IDB0, ALPK2, BLVRA, NME1

Genes annotated directly: enables, IEA; IBA (34):
DCLK2 SBK1 DCLK3 SBK3 PAK5 CDC7 RIOK1 PRKD3 MYO3A MAK HIPK1 STK32A PSKH2 SRPK3 STK32C DCLK1 PRKCH STK32B CSNK1A1L MYO3B NEK10 PKN3 NEK8 HIPK4 PAK6
PIK3R4 PRKCG MAST2 MAST4 MAST3 BMP2K LRRK1 STK26 PDPK2P

Genes annotated directly: enables, IEA; ISS (5):
PIKFYVE, EIF2AK4, EIF2AK3, BCKDK, MOS

Genes annotated directly: enables, TAS (5):
- MAP3K5 (mitogen-activated protein kinase kinase kinase 5)
- MAP2K6 (mitogen-activated protein kinase kinase 6)
- PPM1D (protein phosphatase, Mg2+/Mn2+ dependent 1D)
- ACVR1C (activin A receptor type 1C)
- MAP2K2 (mitogen-activated protein kinase kinase 2)

Genes annotated directly: enables, IBA (18):
NRBP2, CDKL4, DYRK4, BRD4, BRDT, FJX1, CDKL2, DYRK1B, CDK20, MAP3K3, CDKL3, CDKL1, MAPK15, CAMKK2, VRK3, BRD3, NRBP1, STKLD1

Genes annotated directly: enables, TAS; IEA (5):
TGFBR2, CDK7, PRKACB, MAP2K1, PRKACG

Shown not to apply (7):
- ILK (integrin linked kinase): enables, IDA PMID:20005845; IDA PMID:21524996
- AURKB : enables, IDA PMID:26829474
- FAM20A (FAM20A golgi associated secretory pathway pseudokinase): enables, IDA PMID:25789606
- ULK4 (unc-51 like kinase 4): enables, IDA PMID:31841327; IDA PMID:32814032
- MLKL (mixed lineage kinase domain like pseudokinase): enables, IBA
- WHR1 (winged helix repair factor 1): enables, IDA PMID:32531245; IDA PMID:38252411; IBA
- IRAK1 : enables, IDA PMID:11397809

Complexes and other annotated entities (34):
- DBF4-dependent CDC7 kinase complex: enables, NAS PMID:38865090
- LKB1-STRAD-MO25 serine/threonine protein kinase complex, CAB39-STRADA variant: enables, IDA PMID:19892943
- PAR cell polarity complex, PARD6B-PRKCI variant: enables, NAS PMID:11257119
- Cyclin B1-CDK1 complex: enables, IDA (has input MTHFR) PMID:24769206
- General transcription factor complex TFIID: enables, IDA PMID:15053879
- TBK1-IKKepsilon-TANK complex: enables, NAS PMID:21931631
- mTORC2 complex: enables, IDA PMID:29567957
- PAR cell polarity complex, PARD6A-PRKCZ variant: enables, NAS PMID:11257119
- Myddosome core complex: enables, NAS PMID:30256449
- General transcription factor complex TFIID, TAF4B variant: enables, IDA PMID:15053879
- Beta-catenin destruction core complex, APC-AXIN2-GSK3A variant: enables, NAS PMID:11955436
- PAR cell polarity complex, PARD6G-PRKCZ variant: enables, NAS PMID:11257119
- Cyclin A2-CDK2 complex: enables, IDA PMID:11746698; IDA PMID:8876165
- PAR cell polarity complex, PARD6G-PRKCI variant: enables, NAS PMID:11257119
- TGF-beta-1-TGFR complex: enables, IDA PMID:12065756
- Beta-catenin destruction core complex, APC-AXIN1-GSK3B variant: enables, NAS PMID:11955436
- Beta-catenin destruction core complex, APC2-AXIN2-GSK3B variant: enables, NAS PMID:11955436
- TBK1-IKKepsilon-SINTBAD complex: enables, NAS PMID:21931631
- Casein kinase II complex, CSNK2A1 variant: enables, IDA PMID:8119294
- Beta-catenin destruction core complex, APC2-AXIN1-GSK3B variant: enables, NAS PMID:11955436
- PAR cell polarity complex, PARD6B-PRKCZ variant: enables, NAS PMID:11257119
- ULK1-ATG13-RB1CC1-ATG101 autophagy initiation complex: enables, IDA PMID:19597335
- PAR cell polarity complex, PARD6A-PRKCI variant: enables, NAS PMID:11257119
- Beta-catenin destruction core complex, APC2-AXIN2-GSK3A variant: enables, NAS PMID:11955436
- TBK1-IKKepsilon-NAP1 complex: enables, NAS PMID:17142768
- KRAS-RAF1, MAPK-cascade signal initiation complex: enables, IDA PMID:33608534
- mTORC1 complex: enables, IDA PMID:19299511
- Chromosomal passenger complex, AURKB variant: enables, IDA PMID:12925766
- STING-TRAF3-TBK1 complex: enables, NAS PMID:24622840
- ATR-ATRIP DNA damage-sensing kinase complex: enables, IDA PMID:29271416
- DAPK1 - calmodulin complex: enables, IDA PMID:10629061
- Beta-catenin destruction core complex, APC-AXIN1-GSK3A variant: enables, NAS PMID:11955436
- Beta-catenin destruction core complex, APC-AXIN2-GSK3B variant: enables, NAS PMID:11955436
- Beta-catenin destruction core complex, APC2-AXIN1-GSK3A variant: enables, NAS PMID:11955436

Further genes annotated to more specific terms (50):
PDK4, ITPKA, HJV, CDK4, PRKAG3, CDK12, LTBP4, SOSTDC1, MAPK10, ATP23, MYLK, MAP3K6, MAP3K4, PDK2, AMHR2, PTK2B, CCND3, CAMK1D, CAMKK1, CAMK1G, CDK17, CAMKV, MAP3K21, MYLK3, PHKA1,
LY6G6E, PRKAG1, PRKAB2, CDK13, CAMK2B, CAMK4, CCNK, PHKA2, CDK3, TGFBR3, PRKAG2, MAP3K15, MYLK2, LTBP1, CDK18, CAMK2G, PDK1, CDK8, CDK6, DGKQ, CDK14, PNCK, FYN, TGFBR3L, EGFR
